# ATPase activator activity

Organism: Xenopus laevis
Source: Gene Ontology annotations
Aspect: molecular function
Evidence codes: IDA direct assay; IEA electronic annotation

Binds to and increases the activity of an ATP hydrolysis activity.

Genes annotated directly (4):
- ahsa1.L (AHA1, activator of heat shock 90kDa protein ATPase homolog 1 L homeolog): enables, IEA
- gtf2h4.S (general transcription factor IIH subunit 4 S homeolog): enables, IEA
- atp1b1.S (ATPase Na+/K+ transporting subunit beta 1 S homeolog): enables, IDA (occurs in sodium:potassium-exchanging ATPase complex) PMID:19542013
- ahsa1.S (AHA1, activator of heat shock 90kDa protein ATPase homolog 1 S homeolog): enables, IEA

Identifier: GO:0001671
Synonyms: ATPase stimulator activity
Parent terms: is a molecular function activator activity
